Organism: Rattus norvegicus
Source: PathWhiz, Enrichment Map gene sets
Note: members projected from human orthologs

Genes (27):
- Adra1a (adrenoceptor alpha 1A)
- Atp1a1 (ATPase Na+/K+ transporting subunit alpha 1)
- Atp1a2 (ATPase Na+/K+ transporting subunit alpha 2)
- Atp1a3 (ATPase Na+/K+ transporting subunit alpha 3)
- Atp1a4 (ATPase Na+/K+ transporting subunit alpha 4)
- Atp1b1 (ATPase Na+/K+ transporting subunit beta 1)
- Atp1b2 (ATPase Na+/K+ transporting subunit beta 2)
- Atp1b3 (ATPase Na+/K+ transporting subunit beta 3)
- Cacna1a (calcium voltage-gated channel subunit alpha1 A)
- Cacna2d2 (calcium voltage-gated channel auxiliary subunit alpha2delta 2)
- Cacnb1 (calcium voltage-gated channel auxiliary subunit beta 1)
- Chrna4 (cholinergic receptor nicotinic alpha 4 subunit)
- Chrnb2 (cholinergic receptor nicotinic beta 2 subunit)
- Drd1 (dopamine receptor D1)
- Fxyd2 (FXYD domain-containing ion transport regulator 2)
- Grin1 (glutamate ionotropic receptor NMDA type subunit 1)
- Grin2a (glutamate ionotropic receptor NMDA type subunit 2A)
- Htr1a (5-hydroxytryptamine receptor 1A)
- Kcnd2 (potassium voltage-gated channel subfamily D member 2)
- Oprm1 (opioid receptor, mu 1)
- Pcsk2 (proprotein convertase subtilisin/kexin type 2)
- Pomc (proopiomelanocortin)
- Scn10a (sodium voltage-gated channel alpha subunit 10)
- Scn1b (sodium voltage-gated channel beta subunit 1)
- Slc6a2 (solute carrier family 6 member 2)
- Slc6a3 (solute carrier family 6 member 3)
- Slc6a4 (solute carrier family 6 member 4)

Pathway: Propoxyphene Action Pathway
Identifier: PW000649
